MLLT10 (MLLT10 histone lysine methyltransferase DOT1L cofactor)
Homo sapiens, TFLink, small- and large-scale evidence

Targets (3):
CDKN1A, MDM2, BAX
